regulation of pro-B cell differentiation
Rattus norvegicus, Gene Ontology annotations

Any process that modulates the frequency, rate or extent of pro-B cell differentiation.

Identifier: GO:2000973
Synonyms: regulation of pro-B lymphocyte differentiation
Parent terms: is a regulation of lymphoid progenitor cell differentiation
Regulates: regulates pro-B cell differentiation
Child terms with annotated genes: negative regulation of pro-B cell differentiation (3); positive regulation of pro-B cell differentiation (1)
Aspect: biological process
Evidence codes: IEA electronic annotation; ISO sequence orthology; ISS sequence or structural similarity

Genes annotated directly (4):
- Flcn (folliculin): acts upstream of or within, ISO | involved in, ISS
- Fnip1 (folliculin interacting protein 1): acts upstream of or within, ISO
- Sos1 (SOS Ras/Rac guanine nucleotide exchange factor 1): acts upstream of or within, ISO | involved in, IEA
- Sos2 (SOS Ras/Rho guanine nucleotide exchange factor 2): acts upstream of or within, ISO | involved in, IEA

Further genes annotated to more specific terms (4):
Hes1, Hes5, Notch1, Nudt21
